EMD-66684
Homo sapiens, Probes & Drugs

Targets (4):
- AGTR1 (angiotensin II receptor type 1): biochemical pActivity 9.15
- AGTR2 (angiotensin II receptor type 2): biochemical pActivity 9.7
- FBXO3 (F-box protein 3): biochemical pActivity 4.8
- FFP: biochemical pActivity 4.3
